Transcription factor: POU3F4 (POU class 3 homeobox 4)
Species: Homo sapiens
Database: ChEA3 tissue library, liver
Content: genes co-expressed with the factor in samples of this tissue

Co-expressed genes (300):
AP000358.5, FAM166AP10, IL17REL, TCF24, PTF1A, RP11-557C9.3, PRAMEF5, ERVW-2, DUSP26, RP11-746M1.2, SLC22A2, KRTAP19-8, RP11-197B12.1, RP11-102D18.1, YY1P2, TCP10L3, PANX2, RP11-331O9.2, COL22A1, SLC45A2, RP11-175I6.1, STX8P1, NDUFB9P1, RP11-272M24.2, RP11-1081K18.1,
NDUFS6P1, CCKAR, RP11-467D10.2, SLC28A2, PDLIM1P3, EGLN2, RP11-831F12.4, CCR10, OR2P1P, BNIP3P39, SHOX2, RP11-11L12.2, COL2A1, RP11-390F10.3, OTX1, RP4-597N16.1, MDK, SLC29A4, LMF2, GRM1, TTLL8, KRTAP8-2P, MNS1, OR8K4P, RP11-25P11.2,
GLP1R, EMID1, CTD-2533G20.1, RP1-43O17.1, SLC12A5, RP1-63P18.2, FAM222A, MCCD1, TCP10L2, BCAM, RP11-707E21.1, MTND3P20, POU2AF2, PAICSP4, MCOLN3, FBXO43, RP11-274B21.5, PRAMEF6, PSIP1, TBC1D3P2, ASB11, DIPK1B, MYO18B, RP11-44F21.4, RP11-97F8.1,
RPS12P15, OR4Q1P, TP73, CTC-451A6.5, SLC26A10P, NECAB3, RP11-129O7.2, FOXN4, GKN3P, PATE3, NWD2, FAM111B, ZCCHC12, CLPTM1, AP000567.27, OR4A46P, INPP5J, CADM4, RP11-393I23.3, OXT, RARRES2, MBOAT4, PAF1, RP1-43O17.2, TMUB1,
RP11-362M19.1, TP53INP2, RP5-965K10.3, OR4F1P, AP000344.4, CD7, RP11-572C15.3, FHAD1, COL9A1, RP11-40A7.2, SOD1P2, COL26A1, TEX47, TAAR3P, DGCR6L, BRDTP1, HNRNPUL1, RP11-861L17.2, RIBC2, ERICH5, RPS27P25, FOXO6, KRTAP8-3P, RHBDD3, CDKN2C,
RP11-288C17.1, NDUFS5P2, PRAMEF15, RAB11FIP4, ISYNA1, SLC17A8, RP11-84O12.3, COX6A1, LRP3, RP1-273G13.2, TM7SF2, NRSN2, KLHL22, KRTAP19-5, WFDC2, SNTA1, CTD-2293H3.3, TMEM167AP1, NCAPH2, CH17-64J14.6, ROGDI, E2F1, RP11-231E6.3, OR7E5P, SH3BP1,
UNC119, TCF7L1, NECTIN2, LARGE1, UBE2V2P4, RP11-19J3.5, GS1-69O6.1, LTBP3, TCF19, MMP23B, ALG12, RP11-409K15.1, SLC38A3, VTN, RP11-350E12.4, RP11-511I11.1, KB-226F1.5, APOL5, COX8A, ZDHHC14, PRAMEF11, PSKH2, DCAF12L1, ZNF804B, PDX1,
MAMSTR, CDHR5, LL0YNC03-29C1.1, SCGN, AP1B1, BCL2L12, MCM5, MED29, SLC46A1, CNTFR, SLC1A4, MIOX, CDC42EP1, OVOL3, SGCE, KMT5C, UBE2V1P7, PIGT, ADM2, SYCN, ATP5MC1P1, AC079753.4, CCDC34, RBM22P12, H3P38,
SIM1, RP11-864I4.1, GPS1, RP11-5P18.3, FBLN1, PNN, RP3-431C21.1, CCHCR1, UNC13B, CADPS, COL8A2, AC010967.1, B3GNT7, TEDC2, HMGB1P36, MDC1, OR5AC4P, RP11-305O4.2, COL16A1, AC011233.2, RP11-666O2.1, KCNQ3, TROAP, RTN4R, KLHDC8B,
SLC22A9, SHD, RP11-315O8.1, PLCXD1, UQCRB, ADAM11, RP11-216P16.6, H2AJ, RP11-373A6.1, PHLDB3, RP11-739N20.3, AC112719.1, MAPK8IP1, PRELID3BP4, RP4-631H13.5, KCP, DACT2, SMIM1, NCKIPSD, DUTP2, RBM42, PPIL2, UBD, DEFA9P, PCBP4,
TMEM86B, TRIM26, RP1-202I21.3, LRRC45, OR6C4, CDKN3, DEPDC5, LIG1, NHSL1, SLC15A5, SALL2, FBF1, RP11-844P9.4, NYNRIN, GPR88, RP11-582E3.5, DGAT2L7P, GGA1, ENHO, TRIM31, CBY2, RP11-69H7.4, RP4-761I2.5, ARL17A, OXER1,
CASR, ZPLD1, DEPTOR, CEP131, TRMT112P4, APOBEC3B, CBFA2T2, CTSZ, TPMTP3, APOE, SLC4A2, HNRNPH1P1, AMHR2, AC007325.2, ASB16, SMC1B, RP11-114M5.1, ARPIN, TVP23CP2, GTSE1, TUT1, FAM151A, PIF1, LCE4A, STMN3
